GO term: poly(U)-specific exoribonuclease activity, producing 3' uridine cyclic phosphate ends
Species: Schizosaccharomyces pombe
Database: Gene Ontology annotations
Description: Catalysis of the reaction: a 3'-end uridylyl-uridine-RNA = a 3'-end 2',3'-cyclophospho-uridine-RNA + uridine.
Identifier: GO:1990838
Parent terms: is a 3'-5'-RNA exonuclease activity
Aspect: molecular function
Evidence codes: EXP inferred from experiment; IBA biological aspect of ancestor; IEA electronic annotation; IGI genetic interaction

Genes annotated directly (1):
- mpn1 (3'-5'-RNA exonuclease Mpn1): enables, EXP (has input snu6) PMID:23022480; IGI with UniProtKB:Q9BQ65 PMID:23022480; EXP PMID:26213367; IBA; 1 more
